# MZ in granular insular cortex

Organism: Homo sapiens
Source: Harmonizome dataset Allen Brain Atlas Prenatal Human Brain Tissue Gene Expression Profiles
Set type: tissue
Association: gene-tissue associations by differential expression of gene across tissues
Measurement: gene expression by microarray

High expression (1108):
B4GALNT4 TPGS1 FBXL6 IFNL1 LRRC24 ZNF468 SSBP4 CCDC85C LRP3 HDAC5 C1QTNF4 TUBGCP6 FCSK PEX6 RPL13 DVL1 DUSP7 MAP2K2 SS18 RNPEPL1 POLRMT IL13 NPDC1 SEMA6B ABCC13
SLC67A1-AS ZNF853 GNA11 MKNK2 LOC346329 LOC100131510 ZNF117 SCRIB PLPPR3 REPIN1 PACS2 GDF3 IPO4 MYO15A RABL6 HBZ GOLGA2P10 ACKR4 EBF4 BAG6 TNFRSF10A FNDC10 SLC25A39 PLEKHM1 CAMSAP3
EPB42 RPS10P7 CDA ITLN1 RBM38 GHDC EEF1G GATD1 ADIPOR1 ALAS2 HBA1 LLGL2 MIB2 PPP1R12C SHANK3 TMEM45B PLEKHG7 IL17F PLXND1 MAMDC4 WDR13 MICALL1 LOC440311 NXPH4 RDH16
MYO18A AHSP ARHGAP28 ZNF628 LOC407835 GFI1B NFE2 LINC02145 GYPB KLF13 NOA1 MEX3D RAB43 WNK2 RPL8 CERCAM ZNF676 MLLT6 RNF31 RNF126 ANKRD17 TRIM28 SLC4A1 VARS2 IRAK1
C1orf21 KRT80 HBM DCAF12 CAPN15 SBF1P1 MUS81 ZNF826P STRADB HEMGN PLEKHM2 MELTF PPP1R3F ANKRD16 VAV2 CRX CTDNEP1 TXK ZNF66 LRRC30 ABCC3 SP9 MUM1 MYH8 SLC14A1
RAB39A TTLL10 ZNF681 KREMEN1 CBARP ZNF962P ZNF512B SLC25A6 COL26A1 TNFSF8 LOC645937 NECAB3 ZNF730 MAP3K10 ZBTB12 TFE3 MICAL1 RAX TRAF7 GYPC SAMD1 ZNF91 PIP5K1A KLHL9 MXD4
WTIP SLC25A37 ZNF737 CFP CENPBD2P EGFL8 OR2T2 NEURL1 RPL13AP6 ZNF358 CIC ZNF429 MAN2B1 KCTD15 EEF2 ZXDC HSF1 FTL ZNF728 TMEM86B ICOS TTTY6B MEPE NCLN MCF2L
SRCIN1 UBIAD1 FBRSL1 PPP1R16A TAS2R1 HBB EXOSC1 TAF10 PSPN CLIC2 RGS12 SHANK1 ZNF223 GYPA ZNF208 S100P RPL13AP5 TRIM10 LOC390282 RPL31P11 SMOX ANKS3 MBD3 PLEK2 TBC1D16
JTB ARSF MCM3AP AIP RGS5 BOLA2 FBXO41 NLRP12 SNAI3-AS1 SSR4 SBF1 CAVIN3 LGALS13 NBAS DENND4B NOL4L LOC401021 USP12 F11 MPRIP ZSCAN2 HIGD1B HBE1 COXFA4L2 RAPGEF1
TBC1D13 NUP210L P2RY14 BCR NPIPA3 ADAM8 TMEM273 PLN IFRD2 LRRC14 NTN5 QRFP GJC2 ZNF56P LYL1 URB1 HBA2 MAN1A1 ZNF43 CUL7 EIF3F TUFM SLC20A2 HEYL MIMS2
HPD GIMAP6 ZNF707 HOXC6 RNH1 LOC440461 GAREM2 PSMG3-AS1 FGF23 MFSD2A TPRN RPS5 LOC644083 NOP53 KCNQ2 LOC730110 SLC9A3 UPK3A ANKRD23 SLC6A6 OR4K1 NPIPB8 LPIN2 TRIM58 SH2B2
TYRO3 USHBP1 EIF4EBP2 ZNF736 VCF1 ALDH16A1 FUT7 NRG2 BTN2A3P ZNF85 CLDN15 WDR44 TSKS RPS19 ADAM6 HSPBP1 ZNF766 SHROOM1 OR2T27 CIMAP1D IGFBP7 TNNI1 AFM CYTOR ADRA2C
PSD TMEM120B SPART-AS1 SELENBP1 PGF COL11A2 HMGA1 EEF1A2 UBE2J1 CRB3 ZNF880 NPIPB5 RBM15B GABRR3 FRAT1 PTCHD4 ZNF714 CACNA1H HBBP1 EGLN1 FAM53B ERGIC3 ZNF600 TEN1 CSAG1
BMP8B SPTA1 USP42 ABHD17AP3 IL17B TMEM250 METTL22 AGO1 NOXA1 ZBTB45 ZNF595 STATH ITGAL RPL10A GJA4 HBD B4GALT2 STING1 SLC29A4P1 ADCY4 BEAN1 TMEM88 RPL3 WIZ SPACA5
CSNK2A2 FAAP20 MYL4 KIF13B LOC414300 PRX AP1S2 CDPF1 ZBTB16 MAGEB16 CLEC3B RHNO1 ZNF733P LOC100131479 SACK1F TMEM119 KISS1R TBX6 ZNF430 SPMIP9 AOC1 DUSP8P1 LUZP4 PML RGPD8
DIO2 SLC52A3 SMAD5-AS1 FURIN ITGA5 ZNF300 RPL23AP82 ADGRF2P MRPL48 NPIPA5 TAS2R7 LOC100130938 MTND4P12 LEF1-AS1 USF2 CACNA1F SPEG ZNF479 TBKBP1 ARHGAP4 SCRT2 CBFA2T3 FNDC8 COL28A1 CA4
MAP2K3 WBP1 DMPK RFNG TRABD ADORA2A ZNF726 YPEL1 USP3 ASPNAT KIRREL3-AS3 RPL28 METTL27 PKN1 KIFC3 ADAT3 MAFB NHSL3 CPN1 MGC16142 OR5K1 LOC100288860 FASTKD5 RERGL BLVRB
TCF4 SOX17 TRIM11 LOC100289026 LARGE2 PCSK4 LOC155060 TENT5C SACK1H LMNTD2 SARM1 SYDE1 STOML3 TTC3 PPP1R16B CCL8 ACAP3 SELP ATP2A1 SCN8A PCDH18 SLC39A10 SLC34A2 SPATA9 ZNF35
C8orf82 NUBP2 ITM2A RPSAP15 CHTF18 HTRA4 DERL3 HHIPL1 SGSM2 IGF1 OVCH1 STK11 TEX14 UCMA ADARB2 PIM1 TSC2 FAM162B HOXC12 CALML6 FAM90A1 ALPK2 KRT72 TTBK1 SLC38A5
MNX1-AS1 KCNJ8 TESK1 HYAL2 THSD7B ACACA DRD4 WWC2-AS2 DEGS2 KRABD2 FOXI2 LOC400590 RPL35 LYZL1 ARHGAP1 SGF29 PCDHB18P NSMF SERPINA11 ZNF678 LBH TRPC6 CRH DUX4L3 WFIKKN1
ANKRD13B KLF1 CRIPTO RHD YOD1 FOXH1 IQCN ZNF761 LOC338620 GRID2 CLIC3 ICAM2 TRIM16 HSDL2-AS1 MMP28 PCDHGB6 DPH2 SMAGP OR8A1 IAPP TSBP1 CXCL14 OR2AG1 SIAH2 TNFRSF10D
EEF1A1 MYCT1 LOC441455 DOK1 UBAC1 FARP1 SYMPK MTA1 TRIM35 VIPR1 DLX3 RNF166 HTRA3 MS4A15 LINC00598 MICALL2 SCGB1D1 FAM223A PELI3 PKNOX1 TCF15 TMEM204 ABHD17AP4 NDUFB11 WT1-AS
MYO15B ABHD17A PDZK1IP1 GATAD2A C11orf71 RPS3 RPL23AP7 IRF4 NOG CETP DDN LOC100287049 SNAPC4 CLDN8 EFNB3 TRIM65 TM4SF1 SHISA5 RPE65 KLF4 TTBK2 RPS14 BRK1 MT4 YBX3
SLC25A1 KRT6C TMEM213 CAPN11 MIR646HG ZNF592 RPS2P32 TGM2 ZFTA TBX2 TENT4A IMPDH1 CA9 GYG2 ZNF319 IQSEC3P3 LOC284912 ZNF787 CYP4F2 HAPLN3 CCDC157 TPBG LIPE BPGM NOL6
MYL12A DNMT3L SPIRE2 ZBTB26 ARHGEF7 FOXS1 LRRC10B IRF2BP1 ARHGEF35 CEP131 C21orf91 RPL13AP20 DMRT2 SHISA3 GP1BB SLC35E4 MIR155HG MYO3A SLC35E2B SERPINB13 PGLYRP4 LOC100289230 CLPP MCAM MAP3K6
NKX2-8 CDR1 LOC729683 REXO1 SCLT1 DCAF12L2 DSG1 ID3 AMER2 FAM25A TCF12 YBX1 NKIRAS2 LIMS1 ST6GALNAC1 PRAME TSSK3 CDC42EP1 ZNF732 ITGAM PDZD4 SCARF2 CSPG4 PKD2L2 TTTY22
CCK LYRM4 TPR LGALS12 KLHL35 PCK1 MAFG ICAM5 ATF2 DDX42 EYA1 IPO5 TMT1B SLC9A2 CDK5R1 RBPMS NPAS1 LPAR1 ZNF813 RAB11B OGFR SLC26A2 GGT5 EIF3LP3 R3HDM4
SFTPA1 LY9 TSSC4 POM121L12 PRR25 FLG2 ENOX2 GSDMD MAF C1orf54 ISG20 TLR9 FAM20A OR6C76 FOXB1 CHFR MPP1 MNAT1 DCANP1 FATE1 PIEZO1 ZNF92 FBRS SRF LRRC8C
NME6 RPL7 RPS8 CLECL1 ASB4 SIM2 ARHGAP23 USH1G LOC729839 JPH4 FAM167B FCN3 FAM222B LOC256374 SMR3B ABCB8 RIMS3 XPNPEP2 ZNF675 ECSCR SCAMP5 KCNJ2 POLR2A DANCR LOC441228
SHC2 RPL18AP3 ITPKA LOC100129852 RNASE1 RPS15 RPGRIP1 FGFR1OP2 TGFB3 IL3RA GPER1 ANKRD50 PTGIR KRT1 OR2AE1 NPHS2 ANKRD13D PRICKLE4 ZCCHC14 FBXL9P JPH3 ABCB1 UBA52 RBCK1 AMDHD2
SCX TRPV4 TRIM31 UBXN6 IFITM1 ECSIT LINC01554 HRCT1 HS1BP3 TAGLN ZNF492 ETV7 CDKL3 SNF8 TOR4A SNHG17 SLCO1B1 NOSIP FILIP1L LOC730183 F13A1 IFITM3 IL1B DNMT3A IRF6
C1orf141 HIP1R CTIF ZNF254 PCNT LRRC37A16P ACSL5 ZNF157 GATA6 SHARPIN TXLNA RNF10 ST7-OT3 NYNRIN SBK1 MAPKAPK5 MBNL3 RAMP2 LAMB2P1 LOC100130856 ADD1 IL17D KIF12 POLE3 MUSTN1
INTS11 CHRD ZC3H13 CPED1 LMO2 ELOF1 LGR5 ST6GALNAC6 PHLDB1 FOXL2 PKD1P1 SH3RF3 TIMM50 RPL23A CCDC177 NPIPB4 IFI27 CCDC78 GRK4 GARIN1B FREY1 EFHD2 STK40 LOC100272217 DDT
DGAT1 CBX6 HTR1F MCRIP1 SCUBE1 IZUMO1R DCAKD FGR SNPH TIPARP ZNF704 ENTPD1 USE1 ZBTB47 ERMN CUL9 CRAMP1 TBX3 PPP6R1 ZBTB7A H2AC25 SULT1E1 FOXR2 HSPA12B DNAJB8
B3GAT1 MGAT5B KCNH3 EVI2B ANKLE2 PDE12 TMEM89 RPL17 KLHDC4 USF3 DALRD3 CYP11B2 PIM3 RFT1 CCDC97 CHMP4C SAA4 EMCN POLDIP3 DGKZ HHATL CSAG4 SLC25A42 TSPY1 UBE3B
CYLC2 LOC340085 RIPOR1 FAM90A12 PC PTGIS NR2F6 ZNF536 BCORP1 TAMALIN MSGN1 SSH2 G0S2 ZBED10P SLC50A1 FCER1A NSD2 SNX15 DOCK6 DNAJC5B GDF1 ANKRD52 FMNL3 FABP4 MRGPRG-AS1
PROM2 TNFRSF10C PCBP4 HBQ1 IFITM2 CARMN ZBTB4 FXYD5 RPL18 FLJ45248 PLEKHN1 CASP5 TBC1D22B CD3D CYTH3 CCL3L1 MAP4K2 AMFR OR4C11 SLC45A3 SLC2A1 ALDH18A1 CRIP1 LOC100130264 SLC35G5
CIAO2B BCL2L2 LUM LILRB5 CDKN2B FAM120A2P BCL2L11 WDR86 POLD2 ZNF493 ASB9 TIMM29 SAMD14 RNF111 NRL EVA1B CIROZ SCRT1 TM4SF18 LNX2 COL10A1 TAFA5 HIC1 LOC441528 JPX
PCED1A S1PR3 IL7R ELOVL6 GFER RRAS TP73 PABPC4 TAS2R4 TSPEAR ADAD1 GMIP ANKRD24 LIMS2 STKLD1 C2CD4C DAZAP1 RPLP1 PRPF6 FAM124B ADAMTS13 ITIH6 HTR3A FABP12 SMAD6
TMEM219 MGC27345 GDAP1L1 NEU2 ZNRF2 OR10G9 DBNDD1 RPL35A TRIM41 CSN1S1 AKR1C6P CARMIL3 IQCF2 OR10P1 IL38 TMEM109 VASH1 FJX1 MNT LOC283861 FAM110D CXCR5 NUDT16 SLFN12L MICAL2
PAGE5 MSRA RAB41 XIST OIT3 LDAH TCP11L2 RPS6 CCNY ECM1 PCP2 SEMA3G BOK PSMD5 IGFBP2 PMM2 WFDC8 GAST FEM1A RPL29 PKD2L1 CASP4 CYP2C18 SPINK8 ERBB4
LINC00207 FBXO43 CLDN5 OLAH BACC1 MYBBP1A NCR2 COL18A1 TMEM101 SERPINB7 TCF7 FGF8 ARL6IP4 ZNF746 CES2 ADGRL4 FKBP9P1 GGTLC1 KATNBL1 LINC02875 ACTA2 TESC BBLN PCBP2 DLX1
OR5T2 SGK1 USP49 LITATS1 NCS1 KIF1C RPL13A EPB41L4A-AS1 POGLUT3 C1QTNF2 SLC22A11 CNDP1 GALK1 VN1R64P AP2A1 PPP2R5E GPX1P1 RNF148 TMEM255B ZNF99 ZNF840P UPP2 IL36A MAGEB1 LINC02897
ELMOD3 ANAPC11 FRAT2 MAZ HCG18 DEFB130A LMNA FXYD2 PURA LAMA4 GIMAP1 FOXF2 PIRT ZNF708 GTF2H5 GRK2 WWTR1 LGALS4 USP46-DT IL17C NOTCH4 P2RY2 OR2A2 KRTAP17-1 RPP21
ATOH8 POPDC2 SNHG20 BMX SLC6A13 RIN1 SPNS3 PTX4

Low expression (491):
ATP5MC3, BRAP, TMEM232, AGPS, LNPK, POLI, SLC35A5, UEVLD, C1DP3, SLC39A9, TM9SF4, D2HGDH, ERO1A, LRP2BP, C1GALT1, AUH, AK3, RRAGC, RALYL, KBTBD7, OR51I2, ZSCAN20, PRPF39, LDHC, PRRG4,
DCAF17, NIPSNAP3B, PRELID3B, LIG4, NIPA1, OR12D3, TRNT1, RBM45, HIGD1A, HARBI1, ZNF200, LINC00977, PSTPIP2, PPIG, RHOF, EGFR, LOC389834, CHUK, AVL9, LOC100287825, DCAF4L2, ACTR10, LOC100289361, GTF2E1, ATPAF1,
SMIM15, SAXO6, PTPRA, TFCP2, KATNAL1, TGM3, TRPC1, PSMD7, LINC00632, DHRS2, LOC100294033, CD164L2, SLC71A1, REG1B, RPAP3, KRTAP9-4, SOSTDC1, OSTN, JKAMP, CD27, C8orf48, OXNAD1, GJB6, FLJ40288, SLC4A8,
KRABD5, ANKRD13C-DT, NDFIP2, PDCD4-AS1, PLB1, RABGEF1, HERC2, CNIH3, CEPT1, TRPM2, SLC25A45, GLB1L, NUDT12, IMPA1, TRAF1, MYOZ2, BICDL2, CCR3, LINC02076, OR10A5, SRP54, ZNG1A, TTPAL, EPN1, ZCWPW2,
FAAH2, VPS13A, SACM1L, CDC42SE2, FKBP3, INGX, C1orf74, LDHA, HERC4, PITPNB, AGTR1, PAFAH1B1, TMEM67, SLC7A6, HAS1, FER1L4, S1PR3, INPP5E, PEBP4, FABP1, DRC9, BLTP1, LNP1, PPIP5K1, FAM171A1,
ARFRP1, SLC22A5, BTBD1, PTPN13, NCEH1, MDM4, NUS1, FCMR, ZNF75A, CFAP144P1, GK, KCNH6, UGT2B10, HCP5, ZNF132, TUBA4B, RSPH3, KCTD3, ALDH1B1, TMEM182, TUBA3E, KRT8, OR14C36, RBM41, CCDC93,
ATP1B3, HGD, NUP50, MFSD11, C11orf97, TMEM38B, ANGPTL6, SEC24D, PLEKHA8, IFT172, PTCD2, HIBCH, C11orf40, GBA3, OR1D2, GGCT, NDUFS1, KIAA0753, RUFY3, BRICD5, BTRC, BCKDHB, COMMD5, MYADM, CATSPERE,
OR7G1, ZNF774, PPP3R1, ACP7, KRTAP20-1, WDR17, SCOC, HSPA5, SLC25A32, ZNG1E, CACNG7, DPH6, DISP1, C1orf226, PRKN, DUSP21, CCDC125, SLC19A3, KRTAP5-4, TMOD4, ZNF140, PLA2G4D, SERF1B, TM9SF3, UGT8,
NDUFAF1, CTSE, LOC100129478, PPM1B, ORC2, FAM3C, UBQLN2, CFAP263, RHEX, PEX3, GCDH, ADAMDEC1, MAP2K1, C1GALT1C1, KCNJ15, SPIN4, CFAP46, SLC60A1, RABGGTB, DNAH14, GCC2, VPS41, STK38L, TUSC3, TPI1,
UNC5B-AS1, CROT, DNM1P46, ATL2, FBXO22, POU5F1, LIAT1, KDM6A, ATP2A2, WFDC12, PANX3, POLG2, PIWIL2, SIRT1, EXOC1, AGPAT1, TMF1, AIFM1, MYSM1, SLC25A5-AS1, RYR1, TRMT1L, LMBRD1, DGKG, LAIR1,
MARCHF1, ATXN1L, SEL1L, SCRN3, PNPLA4, CIART, LY75, THAP6, MBD5, MAP2K4, TNFAIP3, LGALS14, LYPLAL1, NXNL2, NIT2, STARD5, LOC100128174, NTSR2, RDH12, MCCC2, RAB3GAP1, BET1, ADM5, GPR35, CLSTN2,
NR1D2, SLC22A20P, GP9, L2HGDH, LMBR1, DOP1A, ANKEF1, TANGO6, NCAPG2, ALKAL1, GOLM2, ZNF106, ZCCHC2, DICER1-AS1, OTUB2, ATP6V1C1, DNAJC10, TP53BP1, STK32A, TMEFF1, WDPCP, ADCK1, CYRIB, SYVN1, USP32P2,
FUT2, SMARCA1, NLRP5, OR2T1, SLC7A5P2, HSPA4L, LOC646127, LEPROTL1, POM121C, CPE, GGT6, AP5S1, SEC23A, TOR1B, CDC50A, SLC10A5, FOXJ1, SUSD5, FSD1L, MAPRE1, AMN, C1D, PLA2G6, DRC10, SCAND3,
CETN1, CLCN7, PRKCQ, MAP3K7, TRIM37, VDAC2, SIGLEC8, FBXO3, CAPN7, PLA2G12B, BRD4, SNX16, ODAD3, SPTBN5, OR8H1, SMARCAL1, ASH1L-AS1, GOLGA1, SAMSN1, HPCA, TBX21, METTL4, RNF183, PMCH, VDAC3,
TARS3, RFXAP, ANKMY1, RPEL1, TCAF2, ITFG1, RAD17, NICN1, APOOL, SERPINB2, ACSM1, LINC00852, SLC25A21, CYP4F11, TAF13, RAB27B, SIRT3, CGA, ZDHHC23, CCIN, STGC3, LOC440180, EML2, TTC21A, ENO2,
SATL1, RCBTB1, ZNF669, PRH1, LRRC10, PPP4R4, LOC100129361, C20orf203, UTP15, GPR37, SRSF5, LOC100288908, MORC1, TSPYL4, XKR9, TM2D1, KLHL6, GUSBP5, DPP4, GLE1, LOC729222, FBXO4, EEF1A1P24, LOC400684, RAMAC,
TPTE, MALSU1, EMC1, METTL15, C1QL4, MRPL52, GLS2, ZNF777, PRICKLE1, PAGE4, PALM3, SSX3, CEP68, LOC284441, PRKAG2, OR1D4, RGS14, PTCRA, LINC02901, VN1R5, ETFBKMT, PANK2, RRAGA, CFHR4, HSH2D,
HSPA9, FUNDC1, TRAPPC10, USP14, B4GALT4, NIPSNAP3A, STBD1, MAL2, LOC100131564, MED10, ATP1A1-AS1, ZNF18, SGPP1, CDK9, ARHGAP30, PARG, PPL, PPP1R3E, TEX26, BPNT1, SKIC3, BEST3, BTN2A1, RAB33B, PLXNC1,
TNR, ACTRT3, TNKS, MAN2B2, CRYBA2, LSP1, HESX1, PEX12, TAS2R10, GTF2H2B, UBE2V2, MAPK13, COX18, VPS50, UBXN2B, FTH1P14, PLAC8L1, KLHL12, TERF1, WDR77, DCUN1D4, COLQ, STXBP3, LOC100128416, ZBBX,
PSPC1, SLC41A2, OR6N1, GTPBP2, MMGT1, ARHGEF16, FHIP2A, ADAM21, UBE2A, KAT14, PIGV, USP32P1, OSTF1, SPAG1, TTC39B, EGFEM1P
